GO term: positive regulation of neurotransmitter secretion
Species: Bos taurus
Database: Gene Ontology annotations
Description: Any process that activates or increases the frequency, rate or extent of the regulated release of a neurotransmitter.
Identifier: GO:0001956
Synonyms: up regulation of neurotransmitter secretion; up-regulation of neurotransmitter secretion; upregulation of neurotransmitter secretion
Parent terms: is a regulation of neurotransmitter secretion; is a positive regulation of synaptic transmission; is a positive regulation of neurotransmitter transport; is a positive regulation of secretion by cell
Regulates: positively regulates neurotransmitter secretion
Child terms with annotated genes: positive regulation of synaptic vesicle exocytosis (1)
Aspect: biological process
Evidence codes: IEA electronic annotation; ISS sequence or structural similarity

Genes annotated directly (3):
- BAIAP3 (BAI1 associated protein 3): involved in, IEA
- BGLAP (bone gamma-carboxyglutamate protein): involved in, ISS
- DTNBP1 (dystrobrevin binding protein 1): involved in, ISS

Further genes annotated to more specific terms (1):
- SYT1 (synaptotagmin 1)
